GO term: inflammatory response to antigenic stimulus
Species: Gallus gallus
Database: Gene Ontology annotations
Description: An inflammatory response to an antigenic stimulus, which can be include any number of T cell or B cell epitopes.
Identifier: GO:0002437
Parent terms: is a inflammatory response; is a immune response
Child terms with annotated genes: acute inflammatory response to antigenic stimulus (1)
Aspect: biological process
Evidence codes: IEA electronic annotation; ISS sequence or structural similarity

Genes annotated directly (1):
- HMGB2 (high mobility group box 2): involved in, ISS; IEA

Further genes annotated to more specific terms (1):
- ORM1 (orosomucoid 1 (ovoglycoprotein))
